# Mania

Organism: Homo sapiens
Source: Human Phenotype Ontology gene annotations

A state of abnormally elevated or irritable mood, arousal, and/or energy levels.

Genes with this phenotype in their diseases (6):
- ARHGEF15 (Rho guanine nucleotide exchange factor 15): brain small vessel disease 5 with osteoporosis (OMIM:621331, 1/1)
- ARMC5 (armadillo repeat containing 5): Cushing syndrome due to bilateral macronodular adrenocortical disease (ORPHA:189427, occasional)
- GNAS (GNAS complex locus): Cushing syndrome due to bilateral macronodular adrenocortical disease (ORPHA:189427, occasional)
- KDM1A (lysine demethylase 1A): Cushing syndrome due to bilateral macronodular adrenocortical disease (ORPHA:189427, occasional)
- PRNP (prion protein (Kanno blood group)): Huntington disease-like 1 (OMIM:603218)
- SLC25A13 (solute carrier family 25 member 13): Citrullinemia type II (ORPHA:247585, occasional)

Identifier: HP:0100754
Synonyms: Hypomania; Hypomanic; Manic
Parent terms: is a Abnormal emotional state; is a Abnormally increased volition
